Disease: INTELLECTUAL DEVELOPMENTAL DISORDER WITH SHORT STATURE AND VARIABLE SKELETAL ANOMALIES
Species: Rattus norvegicus
Database: Rat Genome Database disease ontology annotations
Identifier: DOID:9007433
Synonyms: IDDSSA; WIPI2-related condition
Parent terms: is a Neurodevelopmental Disorders; is a Musculoskeletal Abnormalities
Evidence codes: ISO sequence orthology

Genes annotated directly (1):
- Wipi2 (WD repeat domain, phosphoinositide interacting 2): ISO from OMIM; ISO from ClinVar PMID:25741868
